IDI1 (Saccharomyces cerevisiae): relations recorded in curated interaction databases

IDI1 interacts with CST6 (IntAct/BioGRID) [PMID 18467557]; ESS1 (IntAct/BioGRID) [PMID 16606443]; NAB2 (BioGRID) [PMID 19840948]; RFT1 (IntAct/BioGRID) [PMID 18467557]; RPN1 (BioGRID) [PMID 18757749]; SSA1 (IntAct) [PMID 19536198]; TAF6 (IntAct) [PMID 18467557]; USO1 (IntAct/BioGRID) [PMID 18467557].